signal recognition particle, endoplasmic reticulum targeting
Homo sapiens, Harmonizome dataset GO Cellular Component Annotations 2025

A ribonucleoprotein particle of 325 kDa composed of a 7S (300 nucleotide) RNA molecule and a complex of six different polypeptides. This binds both to the N-terminal signal peptide for proteins destined for the endoplasmic reticulum as they emerge from the large ribosomal subunit and also to the ribosome. This binding arrests further translation thereby preventing the proteins from being released into the cytosol. The SRP-ribosome complex then diffuses to the endoplasmic reticulum where it is bound to the signal recognition particle receptor, which allows resumption of protein synthesis and facilitates the passage of the growing polypeptide chain through the translocon. Through a process involving GTP hydrolysis, the SRP-SRP receptor complex dissociates and SRP returns to the cytosol. Of the six polypeptides of SRP the 54 kDa subunit (SRP54) is the central player. It contains an N-terminal GTPase domain and a C-terminal domain that binds directly to the signal peptide and the SRP RNA. Examples of this component are found in Mus musculus, Saccharomyces cerevisiae and Arabidopsis thaliana. (Gene Ontology, GO_0005786)

Link: http://amigo.geneontology.org/amigo/term/GO:0005786
Set type: cellular component
Association: gene-cellular component associations from curated gene annotations
Measurement: association by literature curation

Genes (6):
SRP14 SRP19 SRP54 SRP68 SRP72 SRP9
